Organism: Homo sapiens
Source: Harmonizome dataset DisGeNET Gene-Disease Associations
Set type: disease
Association: gene-disease associations curated from genetic association studies
Measurement: genetic association by data aggregation from genome-wide association and other genetic association studies

Genes (166):
DCC GSTP1 PPP1R11 TNFSF9 KLF4 EGFR CTBP1 CD44 IL21 NES PALB2 TCF7L2 CISD3 PROS1 PLG BRCA1 FMN1 MDM2 LEF1 MIA MSH2 POLB XPO1 TNF CXCL8
ARHGEF4 BRAF SLC25A24 MRC1 PLK1 SOX9 MAPRE1 CD24 ACTB IL10 DLD TTN CDH1 MKRN1 ABCB6 USP7 SND1 WIF1 CCL21 RET MUTYH ERBB4 FEN1 PPM1L GJA5
PLA2G7 PTGS2 PIK3CG MYC SPEN CCR7 IL33 BCL2L11 MGMT HDAC2 LGR5 IL22 CHD5 NLK PIK3CD GRK3 PAFAH1B1 PPRC1 CD74 C9orf72 ARSA CDKN2D CAV1 YAP1 DNMT1
VANGL1 APC MET GAST CYP2A7 BLM FOXO1 GLI1 ANXA5 RASSF1 DMBT1 TNFRSF9 CXCL12 MSI1 PIK3CB CBR1 FAP TP53 TGFB2 F2R CDKN2A TFAM AXIN2 ESR1 SMAD4
PPARD SOAT1 MUC1 KCNE2 APP CXCR4 GLI3 PTEN CTNNB1 AFP APC2 PIK3CA TCF4 CCND1 IRF1 SCN5A CSF2 ABCB1 PRX DEGS1 NR3C2 IFNA13 ILK SGK1 H2AX
KRAS APOH SERPINE1 BCL2 IFNA1 ODC1 AFAP1 BRCA2 PROC REEP5 CCL2 PSMD10 IL15 IL17RA AKT1 HNF4A CDC73 PACC1 TNKS IL6 KIF3A RAC1 EMP2 CEACAM5 PTCH1
LAMA3 CEMP1 PPARG STAT1 MCC CCN5 ANAPC1 ACTC1 OGG1 CHEK1 TRPV1 UBR5 RHBDF1 OLFM4 MLH1 MSH3

Gene set: Atrial Premature Complexes
Link: https://www.disgenet.org/browser/0/1/0/C0033036
